Pathway: syndecan signaling pathway
Species: Homo sapiens
Database: Rat Genome Database Pathway Ontology annotations
Description: Syndecan family of proteoglycans appears to be involved in cell-adhesion, particularly cell-extracellular matrix (ECM) signaling and to integrate with the integrin pathway. They also appear to integrate directional cues important for neuronal migration, axon guidance and synapse formation.
Identifier: PW:0000659
Parent terms: is a cell-extracellular matrix signaling pathway; is a proteoglycan signaling pathway
Evidence codes: EXP inferred from experiment

Genes annotated directly: EXP from PID (107):
ACTN1 ADAM12 AGRP APH1A APH1B BAX BSG CASK CASP3 CAV2 CCL5 COL10A1 COL11A1 COL11A2 COL12A1 COL13A1 COL14A1 COL15A1 COL16A1 COL17A1 COL1A1 COL1A2 COL2A1 COL3A1 COL4A1
COL4A3 COL4A4 COL4A5 COL4A6 COL5A1 COL5A2 COL6A1 COL6A2 COL6A3 COL7A1 COL8A1 COL8A2 COL9A1 COL9A2 COL9A3 CSF2 CTTN CXCL12 CXCL8 CXCR4 DNM2 EGFR EPB41 EPHB2 EZR
F2 FGF2 FGF6 FGFR1 FN1 FYN FZD7 GIPC1 HGF HPSE HRAS ITGA2 ITGA5 ITGB1 KNG1 LAMA1 LAMA3 LAMA5 MAPK1 MAPK3 MAPK8 MC4R MDK MET MMP1
MMP2 MMP7 MMP9 NCAN NCSTN NF1 NUDT16L1 PLG POMC PPIB PRKACA PRKCA PRKCD PSEN1 PSENEN PTN RAC1 RACK1 RASA1 RHOA SDC1 SDC2 SDC3 SDC4 SDCBP
SRC TFPI TGFB1 THBS1 TNC TNFRSF13B TRAPPC4
